Relations of Homo sapiens YIPF3 in MSigDB transcription factor motif sets, through Pathway Commons

YIPF3 has its expression controlled by ELK1; FOXO4; STAT4; STAT5A.